# long-term synaptic potentiation

Organism: Danio rerio
Source: Gene Ontology annotations
Aspect: biological process
Evidence codes: IBA biological aspect of ancestor

A process that modulates synaptic plasticity such that synapses are changed resulting in the increase in the rate, or frequency of synaptic transmission at the synapse.

Genes annotated directly: involved in, IBA (7):
- crhr2 (corticotropin releasing hormone receptor 2)
- grin2aa (glutamate ionotropic receptor NMDA type subunit 2A a)
- grin2bb (glutamate ionotropic receptor NMDA type subunit 2B b)
- grin2ca (glutamate receptor, ionotropic, N-methyl D-aspartate 2Ca)
- rgs14a (regulator of G protein signaling 14a)
- slc24a1 (solute carrier family 24 member 1)
- slc24a2b (solute carrier family 24 member 2b)

Identifier: GO:0060291
Parent terms: is a regulation of synaptic plasticity; is a positive regulation of synaptic transmission
